CDK17 (cyclin dependent kinase 17)
Homo sapiens, KEA3, prePPI library

Content: binding partners predicted by PrePPI

Interacting proteins (299):
CCND2, SRC, ZEB2, RYK, MALT1, MADD, GSK3A, PRKCI, RASA1, CTNNB1, JAK1, ROCK1, PKM, PPP2R3A, AXIN1, ILK, ASAP1, BMPR1B, SCYL2, GSK3B, HSPA4, CSNK1G1, ANKRD28, ANKRD13C, PLK1,
ANKK1, GABPB1, PRKD3, CDK12, ANKFY1, CDK5, MAP3K10, PIK3CA, RB1CC1, MAPK6, STK38L, MAP2K7, YWHAG, MEF2A, SIK3, AKT1, CUL1, PTK2B, SUMO2, BMPR1A, STK11, PAK1, CHUK, CLK1, STK3,
PRKACA, NEK4, CCNI, TAOK3, CNTD1, HIPK1, HSPA8, MAP3K13, ARAF, CDK13, EPHA2, TAP2, ITK, JAK3, NEK9, ESYT2, CSNK2A3, PRP4K, BMPR2, RICTOR, CCNB1, HSP90AB1, MAK, EIF2AK3, MAPK14,
CDK5R1, TLK1, JAK2, DAPK1, MMS19, PPP1R2, TRAF6, OXSR1, TRIB3, MAPKAPK2, DHPS, FEM1A, CAMK1D, EGFR, ROCK2, STK17A, PRKCQ, SGK1, EIF2AK2, MSN, MAPK8IP3, NEK7, CCND1, ATM, MAPK3,
CAMKK2, PRKCB, MAP4K3, SFN, STK17B, FER, MAP4K1, TDRD7, HNRNPA2B1, FN1, MAPK1, CAMK2D, UBR1, CCNYL1, IRAK1, CCNE2, SRSF1, PXK, TGFBR1, SLK, MARCHF7, NCK1, MAP2K1, MAPKAPK3, GRK5,
CCNG1, PPP2CA, RPS6KA5, ATP1B1, ANKRD49, ITCH, RANBP2, BRAF, HACE1, HIPK3, RPS6KA2, PRKCD, BTK, PTBP3, MACF1, BARD1, CUL3, LATS2, CCNL2, YWHAH, CTR9, NLK, C10orf88, CDK14, SRPK1,
APC, IKBKB, CCND3, PAK2, RPS6KA1, TRIO, MAST4, ANKRD50, AURKA, IFT57, SRPK2, XPO1, YWHAB, FEM1B, CCNT1, IGF1R, PRKACB, MAP3K5, PAK3, PRKCA, NFKBIZ, MAPK8, PLS3, CDK1, MAP3K4,
CDK2, NOP10, CHEK1, HSP90AA1, CCNT2, CDK9, MAPK10, CSK, EP300, CDK8, ITGB3, PPP2R2A, CSNK2A2, DAPK3, HNRNPK, DDX3X, TLK2, UBE3A, PTK2, CLK4, FEM1C, FRS2, PTMA, SPAG9, BAG3,
PRKACG, CASK, DYRK1A, TUBGCP3, ABL2, GRB2, ZDHHC17, SMC3, CSNK1D, CAMK2A, KMT2A, MAP3K2, IBTK, LIMK1, LRRK2, YWHAQ, RAF1, MEX3C, GRK2, PRKCH, ACVR1, MAP3K1, ADAM10, TAOK1, STK24,
LYN, MAP4K5, NFKBIA, CCNA2, MAP3K3, CCNE1, GAPDH, NFKB1, CCNL1, CCNY, KIDINS220, RIPK2, STK4, CSNK1A1, STK26, SNRK, TASOR2, PPP1R12A, YES1, PPP2CB, PRKCE, RAD23B, AURKB, MAP2K4, ABL1,
ITGB2, ABI1, APP, SUGP1, PRKAA1, YWHAE, MARK2, CDK16, EZR, FYN, MAP3K8, CDK17, RPS6KB1, ANKRD10, RIPK1, STAT3, CNPPD1, MAP3K20, YWHAZ, PDPK1, MAPRE1, CAMK1, C12orf43, PRKCZ, ULK2,
LATS1, MAP3K7, CSNK1G3, TNKS2, PTPN11, MAPKAPK5, RPS6KA3, AKT3, STK25, BMX, CSNK1E, TBK1, MAP4K4, PRKD1, PKN2, SIRT1, TRPM7, MAPK9, CCNC, PPP2R5E, MARK3, GTF2B, CSNK2A1, CDK7
